microRNA set: basement membrane (GO:0005604)
Species: Rattus norvegicus
Database: miEAA, GO Annotations indirect mature

microRNAs (8):
- rno-miR-124-3p
- rno-miR-150-5p
- rno-miR-200a-3p
- rno-miR-203a-3p
- rno-miR-21-5p
- rno-miR-222-3p
- rno-miR-29a-3p
- rno-miR-29b-3p
